# Reduced muscle 6-phosphofructokinase activity

Organism: Homo sapiens
Source: Human Phenotype Ontology gene annotations

Activity of the enzyme 6-phosphofructokinase in muscle tissue is below the lower limit of normal. 6-phosphofructokinase (EC 2.7.1.11) is also known as phosphofructokinase I and phosphohexokinase. The PFKM gene encodes the muscle isoform of phosphofructokinase. PFK catalyzes the irreversible conversion of fructose-6-phosphate to fructose-1,6-bisphosphate and is a key regulatory enzyme in glycolysis.

Genes with this phenotype in their diseases (1):
- PFKM (phosphofructokinase, muscle): glycogen storage disease VII (OMIM:232800, 3/3)

Identifier: HP:6000359
Parent terms: is a Abnormal enzyme activity in muscle tissue
